# sphingolipid metabolic process (GO:0006665)

Organism: Caenorhabditis elegans
Source: WormEnrichr library GO Biological Process AutoRIF Predicted zscore
Set type: genes predicted for the term from their co-expression with genes already linked to it

Genes (200):
abts-3, ace-2, acl-12, acs-17, acy-3, adah-1, aex-3, ampd-1, atgp-1, B0303.11, bam-2, bar-1, C03A3.2, C07E3.3, C14A4.12, C25F9.5, C26D10.6, C27H5.2, C34F6.10, C44H9.5, camt-1, catp-7, ccch-1, ceh-18, cest-26,
cpna-1, cpz-2, crim-1, ctl-2, cyp-33C7, dct-6, deb-1, dec-7, dep-1, dlk-1, dnbp-1, egl-15, egl-19, egl-44, egl-8, eps-8, ets-4, exc-5, exc-7, F13D11.4, F14B8.5, F21D12.3, F28C1.3, F32B5.6, F32B5.7,
F35B12.10, F35C11.4, F40B5.2, F42G2.2, F46G10.2, F47G3.1, F54D1.6, F55H12.3, fbxl-1, fdgt-1, frm-7, fshr-1, fut-8, gcp-2.1, gei-1, gid-2, gly-6, gob-1, gon-2, gpa-17, gpcp-1, hda-4, hif-1, hir-1, hlb-1,
hlh-30, ifbp-1, ifo-1, inx-10, ipla-7, itx-1, jph-1, jun-1, K02A6.3, K03A11.5, K05F1.6, kcc-2, kgb-1, kin-1, kin-2, kin-29, klf-1, klp-4, lev-10, lfe-2, lim-9, lin-14, lin-18, lin-2, lin-59,
lpr-2, M04C3.1, mab-31, math-26, math-3, mdl-1, mef-2, mfsc-1, mlk-1, mrp-1, ncr-1, ncs-2, ncx-2, nep-2, nep-21, nhl-1, nhr-120, nhr-126, nhr-14, nhr-144, nhr-3, nhr-45, nhr-5, nhr-8, nhr-90,
nhx-4, npr-28, nrfl-1, oac-46, pat-12, pde-4, pde-6, pept-3, pes-7, pitp-1, plc-1, plc-2, pmp-2, ppm-2, prk-1, prmn-1, ptp-1, R05G6.10, R07E3.1, R11F4.1, rege-1, rig-6, rskn-2, saeg-1, sem-4,
sesn-1, slo-1, slo-2, sma-10, sma-5, sma-9, smp-2, soc-2, spv-1, srr-4, sulp-8, syx-2, T01E8.1, T12A7.2, T13H5.1, T19D12.2, T19D12.6, T23F2.2, T28D6.4, tag-343, tax-6, tep-1, tmem-24, tom-1, tpa-1,
tps-1, trak-1, tub-2, twk-8, unc-13, unc-14, unc-36, unc-43, unc-49, unc-53, unc-73, unc-82, unc-83, unc-9, unk-1, vhp-1, wdr-62, Y34B4A.4, Y43F8C.3, Y47G6A.5, ZC190.4, zfh-2, zipt-2.1, ZK1290.13, ZK470.2
